# calcineurin-NFAT signaling cascade (GO:0033173)

Organism: Mus musculus
Source: miEAA, GO Annotations indirect mature

microRNAs (75):
mmu-let-7b-5p, mmu-miR-105, mmu-miR-1195, mmu-miR-122-5p, mmu-miR-1258-5p, mmu-miR-125a-3p, mmu-miR-133a-3p, mmu-miR-136-5p, mmu-miR-140-5p, mmu-miR-15a-5p, mmu-miR-17-5p, mmu-miR-181a-5p, mmu-miR-185-5p, mmu-miR-188-5p, mmu-miR-1950, mmu-miR-1a-3p, mmu-miR-206-3p, mmu-miR-24-3p, mmu-miR-26a-5p, mmu-miR-291a-3p, mmu-miR-294-3p, mmu-miR-295-3p, mmu-miR-301b-3p, mmu-miR-302a-3p, mmu-miR-302b-3p,
mmu-miR-302d-3p, mmu-miR-3069-3p, mmu-miR-3089-5p, mmu-miR-3093-3p, mmu-miR-3095-3p, mmu-miR-30a-5p, mmu-miR-30b-5p, mmu-miR-30c-5p, mmu-miR-30d-5p, mmu-miR-30e-5p, mmu-miR-324-3p, mmu-miR-324-5p, mmu-miR-329-3p, mmu-miR-340-5p, mmu-miR-342-3p, mmu-miR-345-3p, mmu-miR-3473a, mmu-miR-3473c, mmu-miR-362-3p, mmu-miR-363-5p, mmu-miR-370-3p, mmu-miR-377-3p, mmu-miR-384-5p, mmu-miR-466a-3p, mmu-miR-466d-5p,
mmu-miR-466f-3p, mmu-miR-466i-3p, mmu-miR-466i-5p, mmu-miR-466k, mmu-miR-466l-5p, mmu-miR-466m-3p, mmu-miR-466o-3p, mmu-miR-466q, mmu-miR-467f, mmu-miR-499-5p, mmu-miR-5101, mmu-miR-541-5p, mmu-miR-5626-3p, mmu-miR-666-3p, mmu-miR-669c-3p, mmu-miR-669f-3p, mmu-miR-672-3p, mmu-miR-686, mmu-miR-6998-3p, mmu-miR-7018-5p, mmu-miR-7025-5p, mmu-miR-7220-5p, mmu-miR-882, mmu-miR-9-5p, mmu-miR-99b-5p
